Organism: Danio rerio
Source: FishEnrichr library Phenotype GeneRIF
Set type: genes linked to the term through PubMed papers that mention both

Genes (9):
etsrp, fn1a, hmmr, itga5, jmjd6, klf2a, lrrk2, snai1b, yy1a

Gene list: cell migration involved in heart development
